OTX1 (orthodenticle homeobox 1)
Homo sapiens, TFLink, small-scale evidence

Targets (1):
- BEST1 (bestrophin 1): inferred by curator [TRRUST]; PMID 29087512, 18849347
